# neuron fate determination

Organism: Homo sapiens
Source: miEAA, miRPathDB GO Biological process mature

microRNAs (3):
hsa-miR-128-1-5p, hsa-miR-128-2-5p, hsa-miR-9-5p
